Organism: Homo sapiens
Source: DisGeNET, all sources
Class: Disease or Syndrome

Score 0.3 or more (21):
AHR, ALB, CYP1A1, CYP1A2, ELF3, FGF7, HMOX1, TNC, IL6, MME, NGF, NTRK1, CCL2, CCL3, CCL4, TGFA, TLR4, TNF, TNFRSF1A, SIRT1, PDGFD

Score below 0.1, mostly text-mined (12):
- ADORA2B (adenosine A2b receptor)
- CFTR (CF transmembrane conductance regulator)
- FN1 (fibronectin 1)
- MMP12 (matrix metallopeptidase 12)
- SFTPD (surfactant protein D)
- SOD1 (superoxide dismutase 1)
- SCGB1A1 (secretoglobin family 1A member 1)
- MMRN1 (multimerin 1)
- ADIPOR1 (adiponectin receptor 1)
- AICDA (activation induced cytidine deaminase)
- SFTPA1 (surfactant protein A1)
- SFTPA2 (surfactant protein A2)

Disease: Chronic Lung Injury
UMLS: C2350344
